Organism: Homo sapiens
Source: Harmonizome dataset DrugBank Drug Targets
Set type: drug
Association: protein-drug associations by manual literature curation
Measurement: association by literature curation

Genes (16):
- ADRA1A (adrenoceptor alpha 1A)
- CYP2C9 (cytochrome P450 family 2 subfamily C member 9)
- ADRB1 (adrenoceptor beta 1)
- TNF (tumor necrosis factor)
- SLC22A1 (solute carrier family 22 member 1)
- ADRB3 (adrenoceptor beta 3)
- SLC22A5 (solute carrier family 22 member 5)
- ADRA2B (adrenoceptor alpha 2B)
- SLC22A2 (solute carrier family 22 member 2)
- ADRA2C (adrenoceptor alpha 2C)
- CYP1A2 (cytochrome P450 family 1 subfamily A member 2)
- PAH (phenylalanine hydroxylase)
- ADRA2A (adrenoceptor alpha 2A)
- ADRA1D (adrenoceptor alpha 1D)
- ADRA1B (adrenoceptor alpha 1B)
- ADRB2 (adrenoceptor beta 2)

Gene set: Epinephrine
Link: http://www.drugbank.ca/drugs/DB00668
